Organism: Homo sapiens
Source: ChEA3 tissue library, fibroblast
Content: genes co-expressed with the factor in samples of this tissue

Co-expressed genes (300):
GSTT4, ZNF490, OLA1P2, CYP2B6, CLNK, HSD17B13, CTC-539A10.7, SLC11A1, GEMIN6, SPN, FHIT, SPDYE21, RP11-771F20.1, F2RL3, TMEM14DP, SCIMP, MED18, AOC4P, MRPS31P5, GIMAP2, HMGB1P45, SMARCE1P1, MRO, KBTBD12, RP11-151F5.2,
FAM153B, C2orf92, RP13-130D24.1, RP11-434D12.1, DNAAF8, RP3-342P20.2, NCBP3, TMEM14B, SLC9A4, RPS6P20, FYB2, PLA2G2C, LENG9, SLC7A9, AP003068.18, RP11-465N4.2, C5AR2, AC006335.11, CCDC30, TIMM8B, CTRL, NIBAN3, SLFN12L, RP11-701I24.1, CTD-2290C23.2,
DGCR5, RP11-305B6.1, RPS6KA5, AC110926.4, HLA-V, CRACR2A, COL27A1, TSLIG3C, MALSU1, RP11-464D20.2, SPRYD3, EFCAB5, NPM1P33, FUT1, AS3MT, PIGH, RHBG, NLRC3, NMNAT1, LY6G5B, PLEKHG3, UNGP1, PLIN5, KLHL33, HES2,
MAST1, PDE6A, RP11-546B8.5, TMEM116, EIF5AP2, AARD, RP11-515E23.1, RPL21P131, CD300LG, PRKN, RCVRN, KCNG4, FAM221A, EIF5P1, FRMD4B, KCNB1, PHKG1, ZBP1, AC008132.13, RP11-58E21.1, TMEM266, LRRC74BNL, RALBP1, ELF5, SVOP,
AGBL2, PLEKHD1, L3MBTL4, EFHC2, SCAI, GTF2IRD1, MAPT, MYL10, LILRA2, GPR65, CRTAM, KLRD1, RP11-339B9.1, RPL21P112, MEFV, ZNF442, KIR3DX1, OTUD6A, RP11-307A17.2, DOCK8-AS1, SH2D3A, PCDHA9, CD38, FAM227A, C3orf62,
MAGEA10, DHFR2, IFT20, BTNL9, FCAR, COQ4, MYCBPAP, HAMP, CIITA, CCDC122, NANOS1, TCF23, OR10V3P, CYP27C1, LAX1, C2orf81, LRRC58, ZNF675, RP11-401E5.2, ACOT11, ETFB, CFAP92, AC074019.2, PTGR2, ZNF101,
GSTM4, CTC-329H14.1, RP5-1000K24.2, DNAH9, RP11-3D23.1, POLR3K, ZNF793, RPS6KL1, NOTCH4, ZNF814, AGBL1, KLB, CASQ1, SLC4A8, NAP1L6P, KCNT1, FUT8, PXMP4, RP11-570L14.1, RP11-574E24.3, LASP1NB, ZNF670-ZNF695, IQANK1, PCDH11Y, SPACA9,
KCTD19, SIGLEC8, MTCO1P53, KRT18P31, SLC25A41, GAPDHP72, ANKLE1, THAP3, LYRM2, RP11-347C12.3, GPR82, XKR9, RP11-209M4.1, PADI4, FAM153CP, SERPINA10, ST8SIA3, TIMM23B, RNF222, UPB1, DNAH2, HEATR4, CCDC144CP, GOLGA2P11, FBXO27,
SSTR2, MTHFR, IRAK1BP1, RP11-203F10.6, ARHGEF15, CTC-479C5.12, APBA3, IMMP2L, FGF9, SYT17, ZNF789, SPMIP8, TMEM236, MPV17L, COX18, PTK6, NCMAP, TRAPPC2, RP5-1198O20.5, ZNF665, ZNF716, ZNF556, CDC20B, CD22, ZNF684,
RP4-796I17.5, RP11-23E10.4, GGT6, CTSW, NOS1, CA5A, UROS, AC073065.3, RP11-586D19.1, UFC1, ATP1A4, POLR2J4, MTCO1P25, ZNF587B, MTCO1P27, BCAS4, MBD5, EXOC3L4, MTND2P24, RP11-820K3.3, DAND5, IZUMO1, CINP, ADGRD2, PRG2,
MTND1P15, IGSF6, APEX2, WDR73, GABRG3, ZNF169, IL1RAP, NLRP12, FADS6, BPIFB1, ATP6V0D2, HMGB1P19, RP1-217P22.2, FMC1, CATSPERG, BDH1, STRC, NICN1, ARHGAP42P5, ACBD7, PLA2G4E, EEF1DP3, NME6, HELB, RP11-44D5.1,
EFHC1, CTD-2090I13.3, INTU, STAP2, CARD14, ANGPT4, TDRD12, RUNDC1, AC004920.2, RASGRP3, APOBEC3A, HOXA5, ZNF674, EIF1AD, SLC35G5, C12orf60, RP11-12A20.7, TRMT10B, NPM1P39, GNAI3, CASP10, TMC7, ITK, CFAP69, HOXB5

Transcription factor: ZNF394 (zinc finger protein 394)
